Organism: Bos taurus
Source: Gene Ontology annotations
Aspect: biological process
Evidence codes: IBA biological aspect of ancestor; IEA electronic annotation

Genes annotated directly (3):
- HAAO (3-hydroxyanthranilate 3,4-dioxygenase): involved in, IBA; IEA
- IDO2 (indoleamine 2,3-dioxygenase 2): involved in, IBA
- NADSYN1 (NAD synthetase 1): involved in, IBA; IEA

Genes annotated directly: involved in, IEA (4):
- QPRT (quinolinate phosphoribosyltransferase)
- AFMID (arylformamidase)
- KMO (kynurenine 3-monooxygenase)
- KYNU (kynureninase)

GO term: 'de novo' NAD+ biosynthetic process from L-tryptophan
The chemical reactions and pathways resulting in the formation of nicotinamide adenine dinucleotide (NAD+), beginning with the catabolism of L-tryptophan into the precursor quinolinate. NAD+ is a coenzyme that interconverts with its reduced form, NADH, in many redox and catabolic reactions.
Identifier: GO:0034354
Synonyms: 'de novo' NAD biosynthetic process from L-tryptophan
Parent terms: is a aromatic amino acid metabolic process; is a NAD+ biosynthetic process; is a indole-containing compound metabolic process; is a proteinogenic amino acid metabolic process
